Disease: congenital myasthenic syndrome 10
Species: Homo sapiens
Database: GenCC gene-disease validity submissions
Identifier: MONDO:0009690

Genes (1):
- DOK7 (docking protein 7): definitive (autosomal recessive, Ambry Genetics); definitive (autosomal recessive, ClinGen) PMID:16794080 PMID:16917026; strong (autosomal recessive, Genomics England PanelApp); strong (autosomal recessive, Labcorp Genetics (formerly Invitae)) PMID:16917026 PMID:17439981; 1 more
